Vaccinia virus Ankara viral core cysteine proteinase
Homo sapiens, Enrichr library Virus-Host PPI P-HIPSTer 2020

Set type: human proteins that interact, or are predicted to interact, with a virus or viral protein
Resource: http://phipster.org/

Genes (42):
- ISG15 (ISG15 ubiquitin like modifier)
- OASL (2'-5'-oligoadenylate synthetase like)
- GRB2 (growth factor receptor bound protein 2)
- EZR (ezrin)
- SUMO2 (small ubiquitin like modifier 2)
- SFN (stratifin)
- RAD23B (RAD23 nucleotide excision repair protein B)
- BAG3 (BAG cochaperone 3)
- HSPA5 (heat shock protein family A (Hsp70) member 5)
- STAT3 (signal transducer and activator of transcription 3)
- BRCA1 (BRCA1 DNA repair associated)
- APP (amyloid beta precursor protein)
- STAT1 (signal transducer and activator of transcription 1)
- TRIB3 (tribbles pseudokinase 3)
- SUMO1 (small ubiquitin like modifier 1)
- YWHAQ (tyrosine 3-monooxygenase/tryptophan 5-monooxygenase activation protein theta)
- GSK3B (glycogen synthase kinase 3 beta)
- CSNK2A1 (casein kinase 2 alpha 1)
- YWHAZ (tyrosine 3-monooxygenase/tryptophan 5-monooxygenase activation protein zeta)
- YWHAG (tyrosine 3-monooxygenase/tryptophan 5-monooxygenase activation protein gamma)
- HSP90AA1 (heat shock protein 90 alpha family class A member 1)
- FN1 (fibronectin 1)
- SUMO3 (small ubiquitin like modifier 3)
- MSN (moesin)
- VCP (valosin containing protein)
- SQSTM1 (sequestosome 1)
- UBD (ubiquitin like modifier D)
- YWHAB (tyrosine 3-monooxygenase/tryptophan 5-monooxygenase activation protein beta)
- UBC (ubiquitin C)
- NUB1 (negative regulator of ubiquitin like proteins 1)
- UBB (ubiquitin B)
- ELAVL1 (ELAV like RNA binding protein 1)
- YWHAE (tyrosine 3-monooxygenase/tryptophan 5-monooxygenase activation protein epsilon)
- NEDD8 (NEDD8 ubiquitin like modifier)
- ARHGEF4 (Rho guanine nucleotide exchange factor 4)
- ATM (ATM serine/threonine kinase)
- YWHAH (tyrosine 3-monooxygenase/tryptophan 5-monooxygenase activation protein eta)
- EP300 (EP300 lysine acetyltransferase)
- SRC (SRC proto-oncogene, non-receptor tyrosine kinase)
- TARS1 (threonyl-tRNA synthetase 1)
- CDK2 (cyclin dependent kinase 2)
- VCAM1 (vascular cell adhesion molecule 1)
